Organism: Mus musculus
Source: MSigDB 2026.2.Mm, Mammalian Phenotype Ontology

Members (23):
Ccr1 Ccr5 Cp Csf1 Ctbs Entpd5 Foxo6 Gba1 Glmp Hgsnat Lipa Man2b1 Manba Naglu Neu1 Ngfr Nwd1 Prkag1 Rfx5 Sart1 Slc25a17 Uaca Zdhhc13

Set: MP_ABNORMAL_KUPFFER_CELL_MORPHOLOGY
any structural anomaly of the phagocytic macrophages residing on the luminal surface of the hepatic sinusoids
Exact source: MP:0008114
